Organism: Homo sapiens
Source: Harmonizome dataset GeneRIF Biological Term Annotations
Set type: biological term
Association: gene-biological term associations from literature-supported statements describing functions of genes
Measurement: association by literature curation

Genes (1133):
ABCA1, ABCB1, ABCC1, ABCC2, ABCC8, ABCG2, ACACA, ACADM, ACAN, ACE, ACE2, ACHE, ACLY, ACP5, ADAM10, ADAM12, ADAM17, ADAM9, ADAMTS13, ADAR, ADCYAP1, ADCYAP1R1, ADGRL4, ADH1B, ADIPOQ,
ADM, ADM2, ADORA2A, ADRA1A, ADRA2A, ADRB2, AFP, AGER, AGR2, AGRP, AGT, AGTR1, AGTR2, AIFM1, AIMP1, AKR1C3, AKT1, ALB, ALDOA, ALK, ALOX15, ALOX5, ALPP, AMBP, AMBRA1,
AMH, ANG, ANGPT1, ANK1, ANKH, ANOS1, ANP32A, ANXA2, ANXA5, APC, APEX1, APOB, APOBEC3A, APOBR, APOC1, APOE, APP, AQP1, AQP4, AQP9, AR, ARG1, ARHGEF4, ARRB1, ASAP1,
ASIC1, ASNS, ATF2, ATF3, ATF4, ATF6, ATL1, ATM, ATP2A1, ATP2A2, ATP2C1, ATR, ATRX, AVP, BACE1, BAG1, BAG6, BATF, BAX, BBC3, BCAR1, BCL2, BCL2A1, BCL2L1, BCL2L11,
BCL3, BDKRB1, BDNF, BECN1, BIRC5, BLM, BMAL1, BMI1, BMP2, BMP3, BMP7, BMX, BORA, BPTF, BRAF, BRCA1, BRCA2, BRINP1, BRIP1, BTG4, BTK, C1D, C1QA, C1QB, C1QTNF3,
C3, C4B, C5AR1, C5AR2, CA2, CACNA1C, CACNG2, CADM1, CALB2, CALCA, CAMP, CAPN3, CAPNS2, CASP10, CASP3, CASP8, CAT, CAV1, CBL, CCAR2, CCDC6, CCK, CCL19, CCL2, CCL20,
CCL27, CCL3, CCL4, CCL5, CCN2, CCN3, CCN4, CCNA1, CCNA2, CCND1, CCNE1, CCNL1, CCR2, CCR4, CCR5, CCR6, CD14, CD19, CD1D, CD2, CD207, CD209, CD24, CD244, CD27,
CD28, CD33, CD34, CD36, CD4, CD40, CD40LG, CD44, CD47, CD68, CD69, CD79B, CD81, CD86, CD8A, CD93, CDC25A, CDC42, CDC42SE2, CDC45, CDH1, CDH2, CDK1, CDK2, CDKN1A,
CDKN1B, CDKN2A, CDKN2D, CDT1, CEBPB, CEBPD, CELF1, CES2, CETP, CFH, CFL1, CFLAR, CFTR, CHD7, CHEK1, CHEK2, CHEK2P2, CHI3L1, CHIT1, CHRM2, CHRM3, CHRNB2, CIDEC, CKBE, CKM,
CLCNKA, CLDN2, CLEC4C, CLOCK, CLU, CMA1, CMKLR1, CNTF, CNTRL, COIL, COL1A1, COL4A5, COMT, CPS1, CR1, CR2, CREB1, CREBBP, CRHR1, CRK, CRKL, CRP, CRTAM, CRYAA, CRYAB,
CSF2, CSF3, CSNK1A1, CST3, CTAG2, CTBP1, CTCFL, CTDP1, CTH, CTLA4, CTNNB1, CUX1, CX3CL1, CX3CR1, CXADR, CXCL1, CXCL10, CXCL11, CXCL12, CXCL13, CXCL8, CXCL9, CXCR3, CXCR4, CXCR5,
CYBB, CYGB, CYLD, CYP19A1, CYP1A1, CYP1A2, CYP2A13, CYP2A6, CYP2B6, CYP2C19, CYP2C9, CYP2D6, CYP2S1, CYP3A4, CYP3A5, CYSLTR1, DAB2, DAPK1, DAXX, DCLRE1C, DCN, DCSTAMP, DCX, DDB2, DDIT3,
DDX54, DEFA1, DEFA3, DEFB4A, DHX33, DHX9, DIAPH1, DKC1, DNAJA3, DNAJC15, DNM1L, DNMT1, DPP4, DPYD, DRD1, DRD2, DRD3, DRD4, DSTN, DTL, DTNA, DUOX1, E2F1, E2F4, EBAG9,
EDA, EDN1, EDNRB, EGF, EGFR, EGR1, EIF4G1, EIF5A, ELAVL1, ELN, ENG, ENO2, ENPP3, EPAS1, EPCAM, EPHX2, EPO, EPOR, EPPIN, ERBB2, ERC1, ERCC1, ERCC2, ERCC6, ERN1,
ESM1, ESR1, ESR2, EZR, F10, F13A1, F2, F2RL1, F3, F5, F7, F8, F9, FAAH, FADS1, FADS2, FAM162A, FANCD2, FAP, FAS, FBLN2, FCER1A, FCGR2A, FCGR2B, FER,
FES, FGA, FGB, FGF2, FGF21, FGF23, FGF7, FGF8, FGFR1, FGFR2, FGFR3, FGFR4, FGG, FKBP5, FLNA, FLT1, FMR1, FN1, FOLH1, FOS, FOSL1, FOXN1, FOXO1, FOXP3, FOXP4,
FPR2, FTH1, FTO, FUCA1, FURIN, FYB1, GADD45B, GAS1, GAS6, GATA1, GC, GCG, GCLC, GDF15, GFAP, GGA3, GGT1, GH1, GHRL, GHSR, GJA1, GJC2, GLB1, GLRA1, GLUD2,
GM2A, GNA15, GNAQ, GNAS, GNB3, GNG2, GNRHR, GOLPH3, GORASP1, GP1BA, GPA33, GPR32, GPR39, GPRASP1, GPX1, GRAMD4, GRIN1, GRIN2A, GRIN2B, GRM5, GRN, GSK3B, GSTA2, GSTM1, GSTP1,
GSTT1, GUCY2D, GZMB, H2AX, HAMP, HBA1, HBA2, HBB, HBEGF, HCN1, HCRT, HDAC2, HDAC3, HEXA, HEXB, HEXD, HGF, HIF1A, HK2, HLA-A, HLA-B, HLA-C, HLA-DQB1, HLA-DRB1, HLA-E,
HLA-G, HMBS, HMCN1, HMGB1, HMOX1, HNRNPD, HOMER1, HOMER2, HP, HPGD, HPRT1, HPX, HRAS, HRG, HRH4, HSD17B1, HSF1, HSP90AA1, HSPA1A, HSPA4, HSPA5, HSPA6, HSPA8, HSPB1, HSPD1,
HSPH1, HTR2A, HTR4, HTRA1, HTRA2, HVCN1, ICAM1, ID1, ID2, IDO1, IFIT3, IFN1@, IFNB1, IFNG, IFNL3, IGF1, IGF2, IGFBP1, IGFBP3, IKBKG, IL10, IL10RA, IL12B, IL13, IL15,
IL16, IL17A, IL18, IL18BP, IL1A, IL1B, IL1R1, IL1R2, IL1RN, IL2, IL22, IL23A, IL23R, IL24, IL2RA, IL33, IL36G, IL36RN, IL37, IL4, IL4R, IL5RA, IL6, IL6R, IL6ST,
IL7, IL7R, INHBB, INPPL1, INS, IPO8, IRAK1, IRF3, IRF5, IRF7, ITGA1, ITGA2B, ITGA4, ITGA5, ITGAL, ITGAM, ITGAV, ITGAX, ITGB1, ITGB2, ITGB3, ITGB4, ITGB7, ITPR1, JAK2,
JAM3, JUN, JUNB, KAT5, KAT6A, KCNH2, KCNQ1, KDR, KEAP1, KIR2DS1, KIR2DS2, KIT, KITLG, KL, KLF10, KLF2, KLF4, KLF6, KLK3, KLK6, KLKB1, KLRK1, KPNB1, KRT14, KRT5,
KRT8, LAT, LCAT, LCK, LCMT1, LCN2, LCP2, LDLR, LECT2, LEKR1, LEP, LGALS1, LGALS3, LGMN, LGR5, LIF, LIG3, LILRA3, LMNA, LMO4, LPAR1, LPAR2, LRP1, LRP2, LRRC32,
LRRFIP1, LRRK1, LRRK2, LTA, LY96, LYN, MACC1, MAGEA11, MAN1A1, MAOA, MAP1LC3A, MAP2K1, MAP3K5, MAP3K7, MAPK1, MAPK14, MAPK3, MAPK8, MAPK9, MAPKAPK2, MAPT, MARK2, MBD5, MBL2, MC1R,
MCAM, MCL1, MDM2, MDM4, MECOM, MECP2, MELTF, MERTK, MET, MFN1, MFN2, MGAT5, MGAT5B, MGMT, MICA, MIF, MIR1-1, MIR1-2, MIR106B, MIR132, MIR146A, MIR155, MIR15B, MIR21, MIR214,
MIR215, MIR34A, MIR34C, MIR367, MIR449A, MIR525, MIR93, MIRLET7A1, MIRLET7B, MLANA, MLH1, MME, MMP1, MMP14, MMP2, MMP3, MMP8, MMP9, MR1, MRE11, MS4A1, MSMB, MSN, MSTN, MT-ND1,
MTHFR, MTOR, MTRR, MUC1, MUC16, MUC4, MYB, MYC, MYCN, MYH9, MYL2, MYO18A, MYOG, NAMPT, NAP1L1, NAT2, NBN, NCAM1, NCR1, NDC80, NDP, NDRG1, NDRG4, NEB, NEDD8,
NEFH, NEFL, NEIL1, NELFE, NES, NEUROG1, NF1, NFATC1, NFE2L2, NFKB1, NFKB2, NFKBIA, NFU1, NFYA, NGF, NGFR, NID2, NIN, NLRC4, NLRP3, NLRP4, NOD2, NONO, NOS2, NOS3,
NOTCH1, NOTCH2, NOTCH3, NOX1, NPPA, NPPB, NPPC, NPY, NQO1, NR3C1, NRG1, NT5E, NTF3, NTNG1, NTRK3, NUCB2, NUCKS1, NUP98, NUSAP1, OBSCN, ODAM, OGFR, OGG1, OPRM1, ORAI1,
ORAI2, OSBPL9, OXT, OXTR, P2RX7, PABPN1, PAK1, PALB2, PALS1, PAPPA, PAPSS2, PARP1, PAWR, PAX2, PAX3, PAX5, PAX6, PAXIP1, PBK, PCA3, PCNA, PDCD1, PDCD1LG2, PDE2A, PDGFB,
PDGFRB, PDIA3, PEA15, PECAM1, PER2, PGF, PGK1, PGR, PI16, PIAS1, PICK1, PIK3CA, PIK3CG, PIK3R1, PIN1, PINK1, PKD1, PKD2, PLA2G2A, PLA2G7, PLAT, PLAU, PLCB1, PLIN3, PLK1,
PLK2, PLOD2, PLSCR1, PMAIP1, PML, PNKD, POLB, POLI, POLL, POU5F1, PPARA, PPARD, PPARG, PPARGC1A, PPARGC1B, PPM1D, PPP2R5A, PPY, PRAME, PRC1, PRDM1, PRDX1, PRF1, PRG4, PRKCB,
PRKCD, PRKCQ, PRKD1, PRKDC, PRKN, PRKRA, PRL, PRNP, PROM1, PRRC2C, PRTN3, PSCA, PSG5, PSIP1, PSMB5, PSMD9, PTEN, PTGER4, PTGIR, PTGS2, PTH, PTK2, PTK2B, PTPN11, PTPN22,
PTPRC, PTX3, PYY, RAB27A, RAB6A, RAC1, RAC2, RACK1, RAD51, RAG2, RANBP2, RAPGEF3, RARRES2, RASA2, RASA4, RASGRP2, RB1, RBM39, RBM4, RCAN1, RDX, RELA, RELB, REN, REST,
RETN, RGMA, RGS2, RHOA, RHOH, RIGI, RIOK1, RIT1, RNASE3, RND3, RNF115, RNF216, ROCK1, RPA1, RPLP2, RPS6KB1, RRM1, RRM2B, RSAD2, RXFP1, RYR1, RYR3, S100A11, S100A12, S100A4,
S100A6, S100B, S1PR1, SCGB1A1, SCN1A, SCN2A, SCN8A, SDHB, SELE, SELL, SELP, SEMG1, SERBP1, SERPINA1, SERPINE1, SFN, SFPQ, SGCA, SGK1, SIGLEC5, SIGLEC7, SIRT1, SIRT7, SKP2, SLAMF1,
SLC12A3, SLC15A1, SLC16A1, SLC16A4, SLC18A3, SLC1A1, SLC25A4, SLC25A43, SLC2A4, SLC2A9, SLC38A2, SLC4A1, SLC6A3, SLC6A4, SLC6A9, SLC8A1, SLC9A1, SMAD2, SMAD3, SMAD4, SMC3, SMN1, SMN2, SMPD1, SMTN,
SMUG1, SNCA, SNX5, SOCS1, SOCS4, SOD1, SOD2, SOST, SOX11, SOX9, SP1, SP3, SPDEF, SPIN2A, SPP1, SPTA1, SPTAN1, SQSTM1, SRC, SREBF1, SSBP1, STAP2, STAT1, STAT3, STAT5A,
STAT6, STIM1, STING1, STK17B, STK38, STMN3, STS, SULT2A1, SUMF1, SUMO2, SYK, SYMPK, SYTL2, TAC1, TAP1, TBC1D1, TBC1D4, TBK1, TCF7L2, TERT, TF, TFE3, TFPI, TGFB1, TGFBI,
TGFBR1, TGFBR2, THBS1, THEM4, THG1L, TIAL1, TIMP1, TIMP2, TK1, TK2, TLN1, TLR1, TLR10, TLR2, TLR3, TLR4, TLR5, TLR6, TLR7, TLR8, TLR9, TMSB15A, TNF, TNFAIP3, TNFRSF10A,
TNFRSF10B, TNFRSF10D, TNFRSF11B, TNFRSF17, TNFRSF1B, TNFRSF25, TNFRSF8, TNFSF10, TNIP2, TNNI3, TNNT2, TOLLIP, TOP1, TOP2A, TOPBP1, TP53, TP53BP1, TP63, TP73, TRA, TRADD, TRAF3, TRAF7, TREML1, TREX1,
TRIM21, TRIM28, TRIM5, TRPA1, TRPC1, TRPC4, TRPM8, TRPV1, TSLP, TSPO, TXN, TYK2, TYMP, TYMS, TYR, UBE2D3, UBE2L3, UBQLN1, UCHL1, UCP3, UGCG, UGT1A, ULK1, UNC119, USP7,
VASH1, VASP, VAV1, VCAM1, VCAN, VCP, VDAC1, VEGFA, VEGFD, VHL, VIPR2, VTN, VWF, WEE1, WRN, WT1, XBP1, XDH, XIAP, XPA, XPO1, XPO7, XRCC1, XRCC3, XRCC5,
XRCC6, YAP1, YBX1, YWHAG, ZAP70, ZFYVE16, ZHX2, ZRANB3

Set: following
